# PMC9732417-mmc6.xlsx-Up In Males FC 0 5-Gene Names Primary X

Organism: Homo sapiens
Source: Enrichr library Rummagene signatures
Set type: gene sets mined from supplementary tables of open-access papers
Resource: https://rummagene.com/

Labelled up (91):
- ABCD4 (ATP binding cassette subfamily D member 4)
- ACP5 (acid phosphatase 5, tartrate resistant)
- ACTN4 (actinin alpha 4)
- ADA (adenosine deaminase)
- ALCAM (activated leukocyte cell adhesion molecule)
- ALDH2 (aldehyde dehydrogenase 2 family member)
- APIP (APAF1 interacting protein)
- APOE (apolipoprotein E)
- B4GALT5 (beta-1,4-galactosyltransferase 5)
- BANF1 (barrier to autointegration nuclear assembly factor 1)
- BRI3BP (BRI3 binding protein)
- BSG (basigin (Ok blood group))
- CARS2 (cysteinyl-tRNA synthetase 2, mitochondrial)
- CAST (calpastatin)
- CCR1 (C-C motif chemokine receptor 1)
- CD38 (CD38 molecule)
- CD84 (CD84 molecule)
- CD99 (CD99 molecule (Xg blood group))
- CISD1 (CDGSH iron sulfur domain 1)
- CLN6 (CLN6 transmembrane ER protein)
- COA6 (cytochrome c oxidase assembly factor 6)
- COMT (catechol-O-methyltransferase)
- CTSH (cathepsin H)
- CYP51A1 (cytochrome P450 family 51 subfamily A member 1)
- DDHD1 (DDHD domain containing 1)
- DDX3Y (DEAD-box helicase 3 Y-linked)
- DHCR7 (7-dehydrocholesterol reductase)
- DOCK9 (dedicator of cytokinesis 9)
- DPYD (dihydropyrimidine dehydrogenase)
- FABP3 (fatty acid binding protein 3)
- FADS1 (fatty acid desaturase 1)
- FBP1 (fructose-bisphosphatase 1)
- FDFT1 (farnesyl-diphosphate farnesyltransferase 1)
- FGR (FGR proto-oncogene, Src family tyrosine kinase)
- FTH1 (ferritin heavy chain 1)
- FTL (ferritin light chain)
- GHITM (growth hormone inducible transmembrane protein)
- GLA (galactosidase alpha)
- GSTP1 (glutathione S-transferase pi 1)
- GSTT1 (glutathione S-transferase theta 1)
- HGH1 (HGH1 cochaperone)
- HMGCR (3-hydroxy-3-methylglutaryl-CoA reductase)
- HMGCS1 (3-hydroxy-3-methylglutaryl-CoA synthase 1)
- IRF8 (interferon regulatory factor 8)
- ITGAL (integrin subunit alpha L)
- ITGAX (integrin subunit alpha X)
- KIAA0513 (KIAA0513)
- KMO (kynurenine 3-monooxygenase)
- LGALS8 (galectin 8)
- LGMN (legumain)
- MEAK7 (MTOR associated protein MEAK7)
- MKKS (MKKS centrosomal shuttling protein)
- MPST (mercaptopyruvate sulfurtransferase)
- MSMO1 (methylsterol monooxygenase 1)
- MSR1 (macrophage scavenger receptor 1)
- NCF1 (neutrophil cytosolic factor 1)
- NCF1B (neutrophil cytosolic factor 1B (pseudogene))
- NCF1C (neutrophil cytosolic factor 1C (pseudogene))
- NCF2 (neutrophil cytosolic factor 2)
- NCS1 (neuronal calcium sensor 1)
- NQO2 (N-ribosyldihydronicotinamide:quinone dehydrogenase 2)
- NSFL1C (NSFL1 cofactor)
- PLA2G15 (phospholipase A2 group XV)
- PLTP (phospholipid transfer protein)
- PLXNB2 (plexin B2)
- PLXND1 (plexin D1)
- POGLUT1 (protein O-glucosyltransferase 1)
- RGCC (regulator of cell cycle)
- SASH1 (SAM and SH3 domain containing 1)
- SC5D (sterol-C5-desaturase)
- SCPEP1 (serine carboxypeptidase 1)
- SDHC (succinate dehydrogenase complex subunit C)
- SFXN2 (sideroflexin 2)
- SLAMF6 (SLAM family member 6)
- SLAMF7 (SLAM family member 7)
- SLC16A3 (solute carrier family 16 member 3)
- SLC1A3 (solute carrier family 1 member 3)
- SLC43A2 (solute carrier family 43 member 2)
- SLC6A6 (solute carrier family 6 member 6)
- SLC7A7 (solute carrier family 7 member 7)
- SMPDL3A (sphingomyelin phosphodiesterase acid like 3A)
- SNCA (synuclein alpha)
- SQLE (squalene epoxidase)
- SRXN1 (sulfiredoxin 1)
- SSH3 (slingshot protein phosphatase 3)
- TBC1D5 (TBC1 domain family member 5)
- TDP2 (tyrosyl-DNA phosphodiesterase 2)
- TMEM106B (transmembrane protein 106B)
- TRPV2 (transient receptor potential cation channel subfamily V member 2)
- TSPO (translocator protein)
- TST (thiosulfate sulfurtransferase)

Study: PMC9732417
